Transcription factor: PLAGL1 (PLAG1 like zinc finger 1)
Species: Homo sapiens
Database: ChEA3 tissue library, other lower GI
Content: genes co-expressed with the factor in samples of this tissue

Co-expressed genes (300):
PROS1, KIF5A, CCNG2, UBP1, SARAF, HNRNPA1, ENDOD1, ARNT, OGT, FCHSD2, KCTD12, STAT5B, RPRD1B, MAPRE1, BTN3A1, KLHL13, YWHAQ, SNX3, SEPTIN8, DDX42, GSE1, IARS2, SUN1, SERINC1, PNMA1,
GPRASP1, YWHAG, MAT2A, WAC, RBM33, FUBP3, PBX2, SNX1, TGFBR2, APP, CPE, SRSF5, YWHAH, B4GALT5, TRAF5, NPEPPS, PPP3CB, PAFAH1B1, GABBR1, FBXW2, WDR11, SP1, SHISA7, FAM168B, ST6GAL1,
ELP1, PTGR3, RNF145, ANTXR2, GSPT1, CDV3, MANBA, ERLIN2, LHFPL6, DENND11, WIPF1, M6PR, SEPTIN10, POGLUT3, SLC9D1, MED14, TOMM70, TACC1, PJA2, AFF1, PPP1R3B, SAP30L, ESYT2, MAPK1, PUM2,
OGA, KBTBD2, RABEP1, CUL4A, FOXJ3, ARRDC4, POGK, BCL2L2, CLDND1, NUDT4, RAP1B, EIF3E, SEPTIN2, RBM12, ZMYND11, DCAF8, MSL1, SOX10, JAM3, PHF10, RALB, SACM1L, LRIG3, SPRY2, ZNF160,
SNTB1, ARHGEF6, TSPYL4, MAPK14, BCL9, WDR26, PRKAR1A, PKD2, KLF10, TMEM248, MCMBP, SNX2, CASC3, TUB, EFEMP1, ADARB1, PDE8A, TRERF1, CSDE1, COL6A6, EWSR1, PTPN11, CNOT8, WDR48, ARHGEF11,
NFIL3, PRDM1, UBQLN1, GBP1, CTDSP2, ITPRID2, RCBTB1, IL13RA1, PITPNB, KHDRBS1, RGL1, CPSF7, NFATC2, SIK3, UBR7, PDCD6IP, MEF2A, KIDINS220, RNF38, ATP11A, CDC23, EEF1A1, JCAD, EDNRB, TM9SF2,
BICRAL, FAM219A, POGZ, DDX3X, TARBP1, NBR1, AGO4, NUDT4B, NUDT4P2, EIF4EBP2, MAN1A1, ARHGEF7, CREBZF, EIF4G2, CXCL12, CSRNP2, CAPRIN1, LRCH1, SESN1, NSF, SLC71A1, DIXDC1, CORO1C, CTSO, ASAH1,
CDC50A, PRKACB, HIPK1, RAB3GAP1, BTN3A3, FAM20B, NYNRIN, KCTD7, RMND5A, RTL6, BCL2, GPR107, CD164, SLC7A6, KDELR2, MFSD1, LRP11, RAPH1, COPB1, HIBADH, ADD3, NT5C2, PPP3R1, SOS1, ZC3H7A,
LHFPL2, KLHL9, YWHAZ, STON1, CSTF2T, NUP160, MORF4L2, UBE4A, AGTR1, AC255361.1, KDM3B, CDKN1B, TXNIP, ATP2B4, BTBD1, RASAL2, ADNP, TMEM245, PROM1, NEK9, ZC3H11A, VAMP3, PABPC1, DHX9, HNRNPH2,
SPAG9, FAM120A, CD46, ZNF655, ARMCX2, SEL1L, HS2ST1, JAK1, PICALM, USO1, KLHL12, GRSF1, UBQLN2, DDX47, PPT1, DMTF1, NADK2, DHX15, DCAF12, KLHL4, TBC1D9, RAB10, PCMTD2, CRKL, EIF2A,
SDCBP, LRPPRC, RAP2A, HTATSF1, C2CD5, NSUN2, GNAI1, UBTD2, ACKR3, FEM1B, NRAS, RET, FYN, FMNL2, TRIM44, NYAP1, ZBTB5, MBD1, BIVM-ERCC5, KCNA2, PDZRN3, ATP6V1B2, MCL1, ZFAND5, SERINC3,
RBL2, GTF2IP4, MARCHF6, PRKAA1, IGSF10, PTGDR, SUPT7L, XPO7, GPRASP2, NPTN, G3BP2, GPC3, TSC22D1, TAB3, PRDM8, RAB1A, ZFP62, PAIP1, PDP1, SLC35A1, IREB2, ECPAS, NPIPA1, BCHE, ETS1
